Organism: Candida tropicalis MYA-3404
Source: Gene Ontology annotations
Aspect: molecular function
Evidence codes: IEA electronic annotation

Genes annotated directly (1):
- ECE1 (candidalysin): enables, IEA

GO term: membrane destabilizing activity
Binding to a membrane and increasing its permeability. This may lead to cell membrane lysis and cell content release.
Identifier: GO:0140912
Parent terms: is a molecular_function
